Organism: Rattus norvegicus
Source: Rat Genome Database disease ontology annotations
Evidence codes: ISO sequence orthology

Genes annotated directly (1):
- Gabra1 (gamma-aminobutyric acid type A receptor subunit alpha 1): ISO from OMIM; ISO from ClinVar PMID:16199547

Disease: Idiopathic Generalized Epilepsy 13
An idiopathic generalized epilepsy that has material basis in heterozygous mutation in the GABRA1 on chromosome 5q34.
Identifier: DOID:9009305
Synonyms: EIG13
Parent terms: is a childhood absence epilepsy; is a juvenile myoclonic epilepsy; is a Idiopathic Generalized Epilepsy
